# double-stranded RNA adenosine deaminase activity

Organism: Sus scrofa
Source: Gene Ontology annotations
Aspect: molecular function
Evidence codes: IBA biological aspect of ancestor; IEA electronic annotation

Catalysis of the reaction: adenosine + H2O = inosine + NH4+, in a double-stranded RNA molecule.

Genes annotated directly (6):
- ADARB1 (adenosine deaminase RNA specific B1): enables, IEA
- ADAR (adenosine deaminase RNA specific): enables, IEA; IBA
- ADARB2 (adenosine deaminase RNA specific B2 (inactive)): enables, IBA
- ZBP1 (Z-DNA binding protein 1): enables, IEA
- ADAD1 (adenosine deaminase domain containing 1): enables, IBA
- ADAD2 (adenosine deaminase domain containing 2): enables, IBA

Identifier: GO:0003726
Parent terms: is a deaminase activity
